# muscular hypotonia of the trunk

Organism: Homo sapiens
Source: Harmonizome dataset HPO Gene-Disease Associations
Set type: phenotype
Association: gene-phenotype associations by mapping disease genes to disease phenotypes
Measurement: association by data aggregation

Muscular hypotonia (abnormally low muscle tone) affecting the musculature of the trunk. (Human Phenotype Ontology, HP_0008936)

Genes (53):
- ABCC8 (ATP binding cassette subfamily C member 8)
- ADCY5 (adenylate cyclase 5)
- AIMP1 (aminoacyl tRNA synthetase complex interacting multifunctional protein 1)
- ALG3 (ALG3 alpha-1,3- mannosyltransferase)
- ALG6 (ALG6 alpha-1,3-glucosyltransferase)
- AMPD2 (adenosine monophosphate deaminase 2)
- ARX (aristaless related homeobox)
- ASNS (asparagine synthetase (glutamine-hydrolyzing))
- CASK (calcium/calmodulin dependent serine protein kinase)
- CHMP1A (charged multivesicular body protein 1A)
- COG4 (component of oligomeric golgi complex 4)
- COG6 (component of oligomeric golgi complex 6)
- DARS1 (aspartyl-tRNA synthetase 1)
- DCX (doublecortin)
- DDC (dopa decarboxylase)
- EXOSC3 (exosome component 3)
- GCK (glucokinase)
- GFM1 (G elongation factor mitochondrial 1)
- GJC2 (gap junction protein gamma 2)
- GLYCTK (glycerate kinase)
- HSD17B10 (hydroxysteroid 17-beta dehydrogenase 10)
- HYCC1 (hyccin PI4KA lipid kinase complex subunit 1)
- IFIH1 (interferon induced with helicase C domain 1)
- INS (insulin)
- KCNJ11 (potassium inwardly rectifying channel subfamily J member 11)
- KIF1A (kinesin family member 1A)
- MECP2 (methyl-CpG binding protein 2)
- MRPS22 (mitochondrial ribosomal protein S22)
- NALCN (sodium leak channel, non-selective)
- NECAP1 (NECAP endocytosis associated 1)
- NEXMIF (neurite extension and migration factor)
- NSUN2 (NOP2/Sun RNA methyltransferase 2)
- OCLN (occludin)
- PAFAH1B1 (platelet activating factor acetylhydrolase 1b regulatory subunit 1)
- PCCA (propionyl-CoA carboxylase subunit alpha)
- PCCB (propionyl-CoA carboxylase subunit beta)
- PIGA (phosphatidylinositol glycan anchor biosynthesis class A)
- PIK3R2 (phosphoinositide-3-kinase regulatory subunit 2)
- PLCB1 (phospholipase C beta 1)
- PNPO (pyridoxamine 5'-phosphate oxidase)
- PTS (6-pyruvoyltetrahydropterin synthase)
- RAB18 (RAB18, member RAS oncogene family)
- RAB3GAP2 (RAB3 GTPase activating non-catalytic protein subunit 2)
- SLC13A5 (solute carrier family 13 member 5)
- SLC25A19 (solute carrier family 25 member 19)
- SLC6A3 (solute carrier family 6 member 3)
- SOX10 (SRY-box transcription factor 10)
- SPR (sepiapterin reductase)
- TARS2 (threonyl-tRNA synthetase 2, mitochondrial)
- TH (tyrosine hydroxylase)
- TREX1 (three prime repair exonuclease 1)
- TUBB3 (tubulin beta 3 class III)
- TUBB4A (tubulin beta 4A class IVa)

Link: http://compbio.charite.de/hpoweb/showterm?id=HP:0008936
